Organism: Rattus norvegicus
Source: Rat Genome Database disease ontology annotations
Evidence codes: ISO sequence orthology

Genes annotated directly (1):
- Vps35l (VPS35 endosomal protein sorting factor like): ISO from OMIM; ISO from ClinVar PMID:25741868

Disease: Ritscher-Schinzel Syndrome 3
Identifier: DOID:9008236
Synonyms: RTSC3; VPS35L-RELATED CONDITION
Parent terms: is a Ritscher-Schinzel syndrome
